GO term: mRNA 3'-UTR binding
Species: Caenorhabditis elegans
Database: Gene Ontology annotations
Description: Binding to a 3' untranslated region of an mRNA molecule.
Identifier: GO:0003730
Synonyms: mRNA 3' UTR binding
Parent terms: is a mRNA binding
Child terms with annotated genes: mRNA 3'-UTR AU-rich region binding (22)
Aspect: molecular function
Evidence codes: IBA biological aspect of ancestor; IDA direct assay; IEA electronic annotation; IPI physical interaction; ISS sequence or structural similarity; TAS traceable author statement

Genes annotated directly (19):
- cdl-1 (Histone RNA hairpin-binding protein): enables, IDA PMID:11782412
- cpb-1 (Cytoplasmic polyadenylation element-binding protein 1): enables, TAS PMID:11040214; IEA; IBA
- cpb-2 (Cytoplasmic polyadenylation element-binding protein 2): enables, IEA; IBA
- cpb-3 (Cytoplasmic polyadenylation element-binding protein 3): enables, IEA; IBA
- fbf-1 (Fem-3 mRNA-binding factor 1): enables, IDA PMID:15454534; IDA (has input egl-4) PMID:19146813; IBA
- fbf-2 (Fem-3 mRNA-binding factor 2): enables, IDA (has input gld-3) PMID:15454534; IBA
- gld-1 (Female germline-specific tumor suppressor gld-1): enables, IDA PMID:15201219; IDA PMID:22152485
- lin-28 (Protein lin-28): enables, IDA (has input lin-14; has input din-1) PMID:25805859
- mex-5 (Zinc finger protein mex-5): enables, IDA PMID:17264081
- mex-6 (Zinc finger protein mex-6): enables, IDA PMID:17264081
- mina-1 (Messenger RNA-binding inhibitor of apoptosis 1): enables, IDA PMID:30728462
- oma-1 (CCCH-type zinc finger protein oma-1): enables, IDA (has input glp-1) PMID:24014033; IDA (has input mom-2; has input zif-1; has input nos-2) PMID:24131629
- pos-1 (RNA-binding protein pos-1): enables, IPI with glp-1 PMID:17028349; IPI with mex-6 PMID:17028349; IDA PMID:18952820
- puf-3 (PUM-HD domain-containing protein): enables, IDA (has input spn-4; has input pos-1) PMID:22542599; IBA
- puf-5 (Pumilio domain-containing protein 5): enables, IDA (has input obr-3; has input cpi-2; has input srm-6; has input fog-1; has input srz-10) PMID:18579869; IBA
- puf-6 (Pumilio domain-containing protein 6): enables, IBA; ISS PMID:11858839
- puf-8 (PUM-HD domain-containing protein): enables, IDA (has input let-60) PMID:23487310; IBA
- puf-9 (PUM-HD domain-containing protein): enables, IBA; ISS PMID:11858839
- sup-26 (RRM domain-containing protein): enables, IDA PMID:20921392; IBA

Genes annotated directly: enables, IBA (23):
- angl-1 (Endonuclease/exonuclease/phosphatase domain-containing protein)
- daz-1 (DAZ protein 1)
- etr-1 (RRM domain-containing protein)
- exc-7 (RRM domain-containing protein)
- F39B2.3 (15-oxoprostaglandin 13-reductase)
- fubl-1 (K Homology domain-containing protein)
- fubl-2 (K Homology domain-containing protein)
- fubl-3 (K Homology domain-containing protein)
- fubl-4 (K Homology domain-containing protein)
- hrpa-1 (Heterogeneous nuclear ribonucleoprotein A1)
- hrpk-2 (KH domain-containing protein hrpk-2)
- imph-1 (K Homology domain-containing protein)
- larp-5 (HTH La-type RNA-binding domain-containing protein)
- mma-1 (Leucine-rich PPR motif-containing protein, mitochondrial)
- pab-1 (Polyadenylate-binding protein)
- pab-2 (Polyadenylate-binding protein)
- puf-11 (PUM-HD domain-containing protein)
- puf-7 (Pumilio domain-containing protein 7)
- R05D3.8 (Putative RNA-binding protein R05D3.8)
- rnp-9 (RRM domain-containing protein)
- sqd-1 (RRM domain-containing protein)
- sup-12 (RRM domain-containing protein)
- T07F10.3 (RRM domain-containing protein)

Further genes annotated to more specific terms (18):
C35D6.4 ccch-1 ccch-2 ccch-5 cfim-1 dct-13 exos-7 exos-8 exos-9 F38C2.7 gla-3 mex-1 moe-3 oma-2 pie-1 Y116A8C.19 Y116A8C.20 Y60A9.3
